Heart Diseases (part 1 of 2)
Homo sapiens, Harmonizome dataset CTD Gene-Disease Associations

Link: http://ctdbase.org/detail.go?type=disease&acc=MESH:D006331
Set type: disease
Association: gene-disease associations by manual literature curation
Measurement: association by literature curation

Genes (5874):
ADRA2A, TIMP1, TH, SLC4A3, ABCB1, PTGIR, MIR34A, MT2A, HDAC1, HDAC3, B2M, ATP5PF, ATP5ME, CYBA, EPO, PSMA2, TCF4, VEGFA, ABCC1, ATP2A2, RAC2, CRP, SPP1, BSN, UNC45B,
SIRT1, APEX1, OGG1, HADHB, NCF4, TNNT2, TNNI3, XDH, NPPB, ALB, ABCC2, AGT, S1PR2, HSPB6, PPP2CA, PNPLA2, CSF3, GCG, CASP3, TNF, CAT, BCL2, MAPK1, BAX, IL6,
MAPK3, NOS2, IL1B, TGFB1, TP53, SOD2, CCL2, FOS, CASP9, PTGS2, CDKN1A, HMOX1, JUN, BCL2L1, RELA, CYP3A4, IFNG, MMP9, NOS3, EDN1, EGR1, NFKBIA, DDIT3, SOD1, AKT1,
ICAM1, FAS, IL10, CASP7, SERPINE1, GSR, NFKB1, CYCS, CASP8, CXCL8, MMP2, NFE2L2, NR3C1, PPARG, IGF1, GSTP1, COL1A1, PARP1, MPO, IL1A, CCND1, CYP1A1, MYC, HIF1A, CYP1A2,
VCAM1, EGFR, MAPK8, CYP2E1, CCNB1, PCNA, FASLG, MAPK14, GCLC, NQO1, HSPA5, IL2, FN1, IL4, HSPB1, KCNH2, REN, GSTM1, GSK3B, NPPA, GADD45A, PRKCD, GFAP, BDNF, CTNNB1,
FGF2, ABCG2, MYH7, CEBPB, SLC22A2, ACTA2, CCL5, GPX3, HSPD1, HSPA1A, TNFSF10, STAT3, ALDH1A1, APP, ODC1, CREB1, LEP, PPARA, GPX1, CYBB, PRL, JUNB, GCLM, CXCL10, ABCC3,
DUSP1, ATF3, CSF2, RB1, CLU, CCN2, CD36, XIAP, LHB, H2AX, CYP1B1, ADIPOQ, CD14, CDKN1B, GJA1, BID, POMC, PTGS1, MAPK9, HSPA8, HGF, SREBF1, INS, G6PD, CXCL2,
TLR4, CDK1, SGK1, MAP2K1, F3, MCL1, HMGCR, BAD, STAT1, NOS1, BIRC5, NGF, NR1I2, CTSD, ADRB2, MMP1, CTSB, HMGCS1, TOP2A, TNFRSF1A, SLC2A3, EGF, VIM, NCF1, CDK4,
CASP6, XBP1, MTOR, GAPDH, PPARGC1A, GSTM3, COL3A1, PLAT, CCNE1, IL12B, STAR, EDNRA, APOE, CPT1A, CCNA2, FASN, FLT1, SNCA, RAF1, CXCL1, CDKN2A, IGFBP3, FOXO3, CDK2, NOX4,
MGST1, ABCB11, ATF4, PRKCA, PLAU, BAK1, GSTT1, CCL3, CAV1, UGT1A1, CDH1, UCP2, NR4A1, BCL2L11, TFRC, MMP3, NUPR1, IKBKB, CYP2D6, CCND2, TNFAIP3, GDF15, LDLR, SP1, MDM2,
INSIG1, IL1RN, TGFB2, GSTA4, EIF4EBP1, FSHB, CD44, ATP1A1, ACE, TIMP2, HSPA9, TAGLN, RPS6KB1, SQSTM1, CXCR4, BECN1, KLF4, COL1A2, BIRC3, S100A8, CALCA, PPP1R15A, HSD11B2, SLC3A2, ACO2,
EDNRB, NPY, THBS1, GPT, GSTA2, HSPA1B, C3, TAC1, LPL, PMAIP1, SLC22A1, CYP2C9, TXNRD1, SLC22A5, SLC2A1, CYP3A5, CALR, AGTR1, IL18, AHR, CREM, NCF2, CCND3, MGMT, GSTM2,
ACTB, ID2, UGT1A6, ATM, CITED2, ADM, MAOA, POR, ACACA, TERT, CCNG1, BIRC2, HSF1, CASP2, SCD, COL18A1, CFLAR, TGFBR2, TNFRSF10B, IL12A, ALDH2, TRIB3, FOSB, RGS2, LCN2,
GPAM, PRKCB, MAP2K6, ABCC4, HRAS, ANXA2, PTK2, PRDX2, LOX, HSP90B1, CEBPA, S100A9, UCP1, MT1A, CHUK, APOB, FTH1, MAP1LC3B, ABCC5, CYP11A1, SULT1A1, HBEGF, ASNS, CYP19A1, E2F1,
ITGAM, ARG1, ESR1, CASP1, IGFBP1, ANXA1, PLA2G4A, CTSL, GSN, GSTA1, PHGDH, SERPINH1, S100B, ATF2, PSAT1, MKI67, ADRB1, IGF1R, ANXA5, CREBBP, KDR, IL5, ABCA1, CAPN2, RPS6,
BMAL1, AR, PDGFRB, CXCL12, SRXN1, MAP2K3, MAPT, EPHX1, ACO1, COL4A1, PRKCE, HMGB2, PER2, ORM1, GPX2, BRCA1, CAMK2A, ME1, ELK1, AGTR2, MAP3K5, IGFBP5, ACHE, DUSP6, FOSL1,
CRYAB, MYH6, GADD45B, PCK1, HSP90AA1, TPI1, ENO1, CRH, ERBB2, CDKN1C, CKM, CP, DNMT1, IRS1, IGFBP4, MBP, INHBA, GHR, BNIP3, PER1, F2, CASP12, NR4A2, PDIA3, STMN1,
HOMER1, ALAD, BMP4, ERCC1, BBC3, RPL6, RASD1, NFKB2, RAC1, JAK2, IFRD1, PRNP, RELB, GAL, NAMPT, AIFM1, TXN, OLR1, SDC2, IER3, RRM2, HSD11B1, PDGFB, CCNG2, CHEK1,
SLC6A2, MAFF, HSPH1, MMP14, CASP4, SLC20A1, FOSL2, HSPA2, GOT2, GLUL, FKBP5, GDNF, SLC2A4, CKB, APAF1, CDC20, GAD1, NFIL3, CTSK, EPHX2, VDR, BCL3, G0S2, FOXO1, APOA1,
SQLE, SOCS3, GSTO1, DUSP8, TNFRSF1B, TXN2, MGP, KLF6, UBC, TJP1, BAG3, NPM1, MT3, ARG2, LSS, DNAJB9, DRD2, FABP1, MSMO1, JUND, SRC, ATP5F1B, ID1, YWHAE, TFAM,
ASS1, ACADM, DIO2, EIF2AK3, ANGPTL4, EEF2, PECAM1, CBR1, XRCC1, PLA2G2A, KLF5, CCNB2, TNC, F2R, LDHA, CDC25B, HAMP, ATF6, ALAS1, SMOX, SCARB1, IGFBP2, DIABLO, CHEK2, HMGCS2,
AQP3, ABL1, ABCG1, GPNMB, ETS1, ACTA1, S100A4, DDIT4, CYP2B6, PON1, FABP4, NFE2L1, NTRK2, HNF4A, SOD3, IRS2, CYP2C19, FDFT1, TYMP, SLC2A2, SELENOP, CSRP3, ADORA1, ALDOA, TGFA,
ALAS2, NR0B2, RGS4, ECH1, CSF1, PDGFA, MAPK10, ERP29, PML, NR1H3, UCHL1, PRDX1, MAP2K2, KEAP1, SLC7A11, PPIB, PRDX6, UBE2C, PLAUR, SLC7A5, CXCL3, TRAF2, PIK3R1, FABP3, STIP1,
ANXA4, ABCC6, SLC40A1, GSS, CCN1, CCL20, DNAJA1, IGF2, BCL6, ZFP36, HSPE1, NME1, HSP90AB1, A2M, GPX4, CEBPD, ADIPOR2, ADRA1B, TYMS, INSR, IL7, SERPINB2, VLDLR, SLC11A2, ANXA3,
UNG, GCH1, HMGB1, PRLR, CDC25C, TAT, MT1X, ADRB3, TK1, PENK, TIMP3, PKM, GNAS, ITGB1, SYP, SLC9A1, SMAD3, CDC25A, ANGPT1, TPM1, NDRG1, TAP1, ASAH1, SLC29A1, AREG,
THBD, GSTT2, IL2RA, TSC22D3, PDK4, EGR2, IRF1, MMP13, PHYH, IRF9, GADD45G, SLC30A1, LTA, GATA4, TLR2, SPARC, G6PC1, AKR1B1, PTPN6, CD74, NUCLEOLIN, GH1, MT-CO1, PPARD, CES2,
NRP1, DHCR7, VWF, KRAS, SLC1A3, NR3C2, BTG2, LEPR, TXNIP, ANKRD1, EIF2S1, GRIN2A, ACACB, ECHS1, FBXO32, DES, KLHL24, PGK1, PRKCZ, TF, PHB1, HERPUD1, NFKBIB, FYN, AQP1,
RAD51, CA2, SLC16A1, EEF1G, TGFB3, WNT5A, TNFRSF11B, MME, AKT2, EIF4E, OAT, CD55, TMPO, ALDOC, RHOA, S100A6, EPAS1, ABCB4, AKR1C1, PTK2B, FMO5, NES, CAPN1, GSTA3, LDHB,
APOA4, CD86, ATP5F1A, LBP, NRF1, TNFSF9, INHBE, KIF23, TRAF6, EIF4A2, EEF1A1, P4HB, HPRT1, SULF1, NPR1, RSRP1, SNAI1, PON2, ITPR1, FKBP4, MARCKS, CDC42, SLC22A4, NOL3, UCP3,
EPOR, LGALS1, GLRX, PDK1, SCNN1A, CX3CL1, PTP4A1, CDKN2C, MSH2, KRT8, LMNA, NEDD4L, TFPI, RRM2B, TDO2, JAK1, DNAJB4, GAP43, CHAC1, THRA, AURKA, NR1I3, HSPA1L, HMOX2, CXCL9,
MYL9, PPBP, GOT1, RYR2, IER5, PTEN, S100A11, PHLDA1, RXRA, PSMD8, PPP1R2, CDKN2B, TNFRSF12A, CYB5A, FMO1, AK3, PSMC6, ST13, ENO3, ITGB2, CYP7B1, NRG1, GRB10, AKR1C3, SLCO2B1,
DBP, BIK, COL6A2, CDKN3, E2F3, KLK3, MMP7, TOP1, ALPL, MET, MT1G, GRB2, TLR3, FHL1, SELE, GSK3A, CYP7A1, HTRA2, RARA, UGDH, PDIA6, NINJ1, CPS1, SLC22A7, PLCG1,
DNMT3B, CYP17A1, IGF2R, NOX1, DUSP5, TTR, BTG1, HES1, SDC1, PTX3, DDB2, PC, BAG1, HBB, CCL7, MYL2, MTHFD2, CLDN4, KIT, MIF, PSMB4, ACSL1, CALM1, SAT1, PDGFRA,
OCLN, DNMT3A, HADH, SELP, FTL, PRC1, PRDX3, RAMP2, SPON1, BUB1, PMP22, VDAC1, MCM2, MAP2K4, SLC6A6, MVP, BMP7, PFKL, PDCD4, SLC22A3, PRKAA1, SESN1, LIPE, ALDH3A1, IFIT1,
PROC, CCL11, SLC1A4, FGF1, FST, COMT, FABP5, THY1, MUC1, PARK7, SLPI, HPCAL1, IDI1, DNAJB1, DRD1, UGCG, PDIA4, WEE1, FADD, TNFAIP6, MAOB, HSD3B1, PRMT1, IFITM1, XRCC5,
CEBPG, GPD2, COL6A3, FGG, DDC, IREB2, ARF1, PLCB4, MAP3K8, ATF5, CXCL5, POLD1, PGD, FADS1, BNIP3L, KLF9, CTH, SP3, FSCN1, RUNX3, IFNB1, KRT18, ID3, P4HA1, FDXR,
CDC14B, TUFM, TRIM63, FHL2, REL, IDH2, ECI1, HSD17B2, CYP2C8, FADS2, STAT4, NR2F1, PSMC4, CD68, AVP, IL1R1, ETS2, MMP11, SMAD2, COPE, DEPP1, LMCD1, CASP10, LIF, PGR,
EZR, LYPLA1, SMAD1, TFDP1, ACTG2, PGF, CFTR, RGS16, AKAP12, HELLS, CCNC, MT-CO2, HSPA4, SOCS2, IL1R2, SLC27A2, CD40LG, SESN2, TGFBR1, UBB, HIGD1A, CDK5, LGALS3, RBL2, CPE,
TSC2, EFNB2, GNAI2, PKLR, SLC10A1, C4B, CHI3L1, EMP3, DMD, KPNA2, CACNA1C, ISG15, MAF, MBD1, CCL4, TALDO1, CD38, PDYN, LTF, CFD, SLC38A2, SFN, SELL, GGT1, RGS3,
NBN, GPAT3, NME2, STAT2, SLC8A1, CA3, TEK, TNFSF11, RUNX2, ENO2, RND1, AXL, MCM5, PTGES, COX5A, TP53INP1, FANCD2, TKT, LITAF, MYB, RHOB, GRIN2B, TSC22D1, AGPAT2, ETFDH,
NR2F2, SERPINE2, HSPB8, RAMP1, GFRA1, OXT, FBP1, HNRNPA2B1, GSTK1, GRINA, PDCD5, RPS6KA2, CYC1, SEPHS2, KIF20A, MB, CROT, CYP2S1, CFB, GRIA1, ATP7A, LYN, SORD, PPAT, EIF4B,
CALD1, CSRP2, MAP3K1, RAD50, ARC, PHLDA2, LIG1, SLC22A6, COX4I1, IL13, NTF3, ADAMTS1, SOX9, XRCC3, BACH1, RPS19, TUBA4A, AKR1C2, CEACAM1, PRIM2, NDUFV2, TCF7L2, TRAP1, RAD23A, TGM2,
ACKR3, NEFH, PDE4B, PGM2, SLC18A2, ACAA2, GSTM5, ERBB3, HAL, PSMB6, RIPK2, PINK1, BIN1, CRK, DICER1, FDX1, BHLHE40, SLC6A3, ADORA2A, HSPA4L, VNN1, LPIN1, SKP2, ARRB2, EP300,
DLD, RBBP4, GAS6, ACSL5, ALOX5, NRN1, ITGA3, DKK1, IL33R, AQP4, AKR1A1, SDHA, C1QB, PPP1R1B, DNAJC3, PROCR, DCLK1, PAICS, NR1D1, GATA3, CANX, POU5F1, MKNK2, TPP1, NFIC,
DYNC1H1, ROCK1, ERCC4, CLK1, NUF2, KYNU, TCP1, CLDN1, COL2A1, CCNA1, NT5E, MCM7, ACSL3, GRN, IDH1, JAG1, NDUFS2, SIVA1, SMPD1, PLA1A, MX1, PTPRF, WT1, LCAT, GLS,
GALM, MACF1, PLEC, HINT1, RHOBTB1, UGT2B17, MMP12, SERPINA3, SAA1, BDKRB1, AGER, ZFAND2A, DHRS3, SERINC3, INHA, AGR2, KCNJ2, IFNA1, BCL10, CCNL1, CD40, CDH2, IRF3, ACAT2, EIF5,
ADA, GBP2, ADAM17, ALDH1B1, SFTPB, SLC39A8, ATR, C1QA, ADD3, LAMB1, CS, ERRFI1, PLD1, ADH1A, TPMT, HTR1A, MT1F, ILK, PIM1, CTSS, NEDD9, MFGE8, NFAT5, SLC25A20, EPCAM,
TUBB, CPT2, TUBB3, EFNA1, CCR5, CEL, FAH, KCNA5, UBA52, SGK2, SLC67A1, KCND2, MXD1, SLC22A8, CES1, PBX2, KDM4B, KNG1, PLK1, CCT2, ATP6V1A, ALDH3A2, APOD, AMPD3, MAFG,
S100A10, ACLY, GCK, BCAT1, SREBF2, EMP1, CENPF, PLCB1, PCK2, SLC4A4, TMSB4X, BCL2L2, SLC27A1, PNRC1, CAMK4, IVNS1ABP, RAB31, SYNPO, TCF7, MAP4, APRT, EI24, DAXX, GLS2, STC2,
CSF1R, PGAM1, GHRL, HSD17B10, KIF15, RPS6KA1, PSMC2, SORT1, ANGPT2, FMO2, MTF1, C1S, NR1D2, PPIA, AQP2, MMD, PPP1CA, GBP1, CTSH, GLO1, IGFBP7, ADRA1D, MELK, TNFAIP2, SLC1A2,
CPT1B, ESR2, IL11, NR4A3, PLPP3, PLG, RIOK3, BTG3, MTUS1, TNFRSF21, NQO2, CXCL11, ARHGAP5, ITGAV, EGR3, PDE5A, VCAN, BHMT, PSMA1, AKR1D1, SDS, RPL7, ETFA, F7, TMT1A,
TGFBR3, CD4, CKS2, RSRC2, PDLIM5, NDUFS4, TBX3, PSMB3, CKAP2, TRADD, NOLC1, SPAG5, IRAK1, SRM, H6PD, FANCI, HNRNPK, PPP2CB, MRPL18, CUX2, FDPS, DPYD, IRF7, RPSA, ITGB5,
CLIC4, ALDH7A1, WIPI1, MYH10, HEXA, CCN4, ERN1, GUSB, GRIN1, GABRA1, GCNT2, RIPK1, ACADS, CMBL, UQCRC1, ERBB4, MASP1, NREP, CYP4A11, ASPM, MCAM, DFFA, TRPC6, FOXA2, SERPING1,
NOTCH1, ITGA6, PIR, KLF2, AOX1, KITLG, NDUFA5, NAB1, FAM107A, MAPK7, SLC30A3, PI4K2B, HPN, GRK5, QSOX1, PSMC3, DCN, HSD17B4, DPP4, HMGA2, FBN1, FGF7, ACP5, FOXF2, STOM,
PDHA1, DMBT1, KAT2B, TOP2B, MAPKAPK2, ACADL, ATG7, SLC12A2, BUB1B, ATOSA, CMTM6, ARNT, PTPN11, GAMT, RRM1, HSD17B7, PRKDC, STAT6, COL5A1, SLC39A14, HDC, SLC25A4, TFF1, PSMB10, ARL6IP5,
KCNJ8, MDH2, RBPMS, SRGN, MYL1, XAF1, DHCR24, EREG, PTGDS, DGAT2, EIF2A, ITGA2, HIPK2, NAP1L1, PSMA5, MRC1, IL2RB, PALLD, VDAC2, ADCY2, NXF1, BMP2, FGFR2, UGT2B7, HBP1,
TANK, RFC3, PRKCI, SLC12A3, CYP27A1, MAP2, CDH13, SMAD7, CD8A, CAST, LOXL1, TIPARP, HPSE, AK4, PPP1R12A, ENC1, ARRDC3, LTB, SLC17A7, SLC14A2, MR1, GGPS1, MACROH2A1, NDUFV1, RAN,
UHRF1, SYT5, DR1, MEP1B, ACTR3, CRY1, ACOT7, SPDL1, CYP24A1, PDLIM7, PIGA, KL, CDCA8, FGF9, XPA, EIF5A, SOCS1, SLC6A4, ENPP2, PSMB2, TPD52L1, TXNL1, NPHS1, RPL17, PFKP,
PF4, POLE2, TUBB6, CD9, NDUFA13, CAPZB, STK17A, AKR7A3, NCOA1, CCR2, ELOVL6, LSM6, CYP8B1, ADRA1A, GJB2, CBS, GPD1, TRIB1, LYZ, CDH11, PAFAH1B1, ASPH, ZBTB16, SMC2, NRCAM,
SCNN1B, ARRB1, PLCE1, DPYSL3, UBE2B, PSIP1, SRSF3, AFP, IL15, PYGL, LEF1, ATP5F1C, PLCD1, CCL17, IGFALS, PTGIS, CCL22, ATG5, DYNLRB1, VGF, PFN2, BBOX1, RGCC, ABHD2, LRRFIP1,
PLPP1, SCNN1G, CISH, BLVRB, ACAT1, MRPL4, CD59, ELF3, IDH3A, EIF4EBP2, FEN1, RASSF1, SLC1A5, DUSP4, UGT1A7, HFE, GART, HDAC4, CLIC1, ITIH4, CCS, ORM2, TOB1, SLC16A6, RORA,
CYP4B1, NCOA2, HP, IL6ST, FGFR3, HPCA, NDUFB2, SLC28A2, UNC5B, GNE, SERPINA6, RPS27, TFAP2A, FCGR2A, SYK, GZMA, DDX17, FAT1, AHCY, BARD1, GNB1, ISG20, TMEM97, PPP3CA, APOC3,
IL6R, PROM1, FAAH, CNR1, MYD88, NFKBIZ, STAT5A, ALOX5AP, PSMB8, MT1E, SHH, GRIA2, ELOVL5, AGRN, ABHD4, SLC7A7, RPS3A, CLDN7, XRCC4, SEC31A, PMS1, PRDM2, MPST, DEFB1, SLC9A3,
AURKB, PTTG1, BRCA2, PSMB1, HPX, STC1, FABP2, APCS, CSK, ATP1B1, PDHB, CTF1, MAP3K7, TPM2, PER3, PTMS, NDUFS1, SPSB1, POU2F1, RPL23, DBI, CCNE2, PKNOX2, CAP2, TJP3,
SLC20A2, TENT5A, PTCH1, PLTP, PVR, CAMK2B, ABCD3, SST, NFKBIE, OTC, SLC5A3, ETFB, PABPC1, ARPC4, MGLL, CKS1B, GEM, PSAP, SERPINF1, POSTN, S100P, INSIG2, CFL1, ADCY6, SERPINB1,
MYOD1, KCNJ6, SORBS1, OPTN, ACTN1, GPC1, HNMT, PIK3R3, CAD, DLAT, MBL2, SLC22A12, SUCLG1, GSTZ1, SCD5, PLK3, DUSP10, NFIX, PSEN1, SDC4, TNFRSF10A, TSPO, NPTXR, KCNA1, RYBP,
DHFR, S100A13, CPD, GNL3, MBNL1, DAP3, THRSP, CTSC, LIPC, PNP, NHERF1, ZFP36L1, APLN, NIBAN1, PTMA, CD47, LSP1, KCNQ1, THRB, NEFL, CYP11B2, LMNB1, NTS, RELN, KIF1B,
S1PR1, IFNGR1, MIR21, ZNF552, BOK, SLC23A2, SHMT1, COL12A1, ESD, PRODH, BSG, CELF2, SLC25A10, PDPK1, AP1S1, RANGAP1, COX6C, COX6A1, SLC6A12, SLC47A1, ANGPTL2, TAF1D, COX6B1, NDUFAB1, ADSS2,
NUDC, PKD1, ATP6V1C1, ERAP1, NAIP, ECE1, ALDH1A3, MYBL2, HSD3B2, TSHB, PSMD12, HMBS, PRKACB, BDH1, PPP1R10, LAMC1, PTPRD, PAK1, SORL1, SELENBP1, SPHK1, BDKRB2, ACOX1, UGT1A9, ITGA1,
GMFB, PSMA6, IFITM2, ZYX, PLOD2, CENPE, RTN4, ARHGDIA, ACOT2, RNASE4, LIFR, TUBA1A, VEGFC, WFDC1, MANEA, LIMK1, MPRIP, PLEKHA5, PRKACA, NOCT, GAS1, LY6E, ABAT, SPTAN1, PTHLH,
TPM3, CDC6, PPP3CB, SLC4A2, IL4R, SLC7A8, CD151, PZP, NRTN, TNFRSF11A, E2F6, CDCA5, AS3MT, MAFK, SAA3P, VCP, SELENOW, SIK1, BCAR1, DGAT1, CYB5R3, RGS8, FXN, FNDC4, GNAZ,
PTGR1, UGT1A8, BCL2A1, EHMT2, EEF1A2, HAVCR1, RPL5, BSCL2, TFAP2C, CDK5R1, ENPP3, SYNJ2, PPM1B, PPM1A, CDCA3, EGLN3, ECT2, DECR1, CFI, JUP, PCBP3, CIRBP, ALDH1A2, ALCAM, LANCL1,
SEC13, MYOM1, PRSS12, HPGD, DRD4, PLSCR1, GAD2, ATP1A2, PA2G4, RGS17, REV1, ATG12, PCCB, AIMP1, NID2, RNASEH2A, ACY1, H4C3, KCNK1, SLC19A2, HACL1, TRIB2, KLKB1, SLCO3A1, EFNB1,
SIGMAR1, MYLK, WNT4, MUC5AC, VCL, GSTM4, DAPK1, GJB1, NUSAP1, BCLAF1, TST, SLC6A13, RPL3, DFFB, MMUT, FXYD5, LTBP1, IDO1, NFATC3, ALDH9A1, ZEB1, MEF2C, SLC2A5, TGIF1, PDK3,
JARID2, CTNND2, UQCRB, TRA2B, SLC39A1, CLIP4, EYA2, ABCA3, SMURF1, RAB21, RBM17, GPR88, CAMK2D, FOXP1, TBXAS1, MYO1B, TMPRSS2, NKAIN1, PROZ, HNRNPA1, CBX5, ARNT2, MAPK11, RAPGEF4, PLAAT3,
CACYBP, DLC1, FGFR1, BGLAP, GUCY1B1, PRKAA2, ETHE1, FXR1, ABCB6, PTPN21, TRIM28, SF1, UPF3B, MAP3K4, EVL, DRAM1, GRB7, CLOCK, TUBA1B, HDAC5, EIF4G2, RET, NF1, MIR497, ALDH6A1,
ACOT1, SFRP2, PRIM1, PAWR, XPC, DNA2, LRPPRC, SLC6A18, REG3G, DMTF1, TMEM47, TRPV1, KRT19, OPA1, HDGF, PCM1, CBX7, UROD, NDUFS3, PTER, MAD2L1, DSC2, CCL19, NASP, MXI1,
PRKG1, STEAP4, MDM4, CES3, MAL, ST3GAL1, TNNC1, SRD5A1, BCL2L12, SCUBE2, BLTP3B, ZNF148, PTPN1, MSH6, ABCG5, PSMB9, MALAT1, PTGER2, MLH1, DENND2B, SULT2A1, MT1M, IDH3G, TERF2, RPL14,
HSD17B12, CCN3, CH25H, KRT14, OGA, CRIP2, SOX18, ALOX12, AARS1, CD81, CDC27, PLPP2, CHRNE, TGOLN2, TIMM17A, AQP9, CBR3, HMMR, NEFM, CST3, CYP26A1, SERPINA1, OGDH, CSNK2A1, CD69,
PSMC5, PYCARD, DCT, CDCA7, NPY1R, CLCN3, EIF1, IRAK2, IFITM3, ELAVL1, PITPNC1, MAPKAPK3, ARL4C, LBR, OSBPL1A, COX8A, CFH, HTATIP2, IL33, TFPI2, HAX1, PLK2, RCL1, KIF2C, B3GALNT2,
RARB, SLC4A1, CXADR, MMP8, DBN1, ATF1, RPLP0, COL4A2, GINS1, GSTA5, EHHADH, CYP2A6, KRT17, ID4, TRIP13, FANCC, RGS10, CALCRL, TNNI2, MLLT11, UCK2, CD83, SLC1A1, GLDC, TRIM2,
RRAS2, PCDH7, CCL1, DLGAP5, ACTC1, NCAM1, BMP6, GMNN, AHNAK, DCAF8, COPB2, HEXIM1, TM6SF1, PEX3, CDK6, HK2, MIR150, PHC2, COQ2, PPP4C, DAG1, TRIM24, GNB2, ATP5MC3, GNAO1,
PLIN2, MYBL1, TARS1, RAB4A, PTPRE, STIL, PNPLA8, NR5A2, SMAD4, OSGIN1, GLUD1, CRAT, ENDOG, HNRNPH1, PRDX5, ATP1B3, MSN, PDLIM1, TP73, GDA, PDE4D, HK1, GUCY1A1, SCP2, RBL1,
CLPX, TRIM25, NDUFB6, SLC39A11, EIF1AX, ACIN1, QPRT, CALM3, DCXR, ANP32A, SLCO2A1, SERPIND1, CNN3, TES, FOXQ1, SLCO1B3, GLA, NAT1, SHANK2, HNRNPAB, KNTC1, UBQLN1, NEK6, PSMA7, TMEM158,
PFN1, FGF8, FLOT1, GCKR, YARS1, PIGR, PAK2, ACP3, PDE4A, KCNMA1, MMP10, NFIB, HRH1, ATP7B, SERPINC1, NPC2, GLOD4, ADORA3, PSMD1, HDAC2, PLS3, SPON2, QTRT1, CRYZ, PEX1,
FGA, KCTD12, MAT1A, HOPX, MAT2A, SYN2, DHX9, FZD5, REEP6, COX17, SARDH, NUDT1, ATXN3, MDH1, SHC1, GSPT1, MAP1LC3A, CCR1, DLK1, PLLP, CLIC5, USPL1, IGF2BP3, HYAL1, HECA,
RRAGC, APOBEC1, FECH, PEX11A, ZFP36L2, ATP8B1, MX2, TPD52, TUBB2B, IL17A, CYP3A7, ATP2B1, FUBP1, CCNH, MEST, ARRDC2, SQOR, AIF1, CD24, YWHAB, ITGB6, DYNLL1, CDO1, DNAJB6, ITIH3,
HADHA, E2F2, ART3, UBE2J1, HAGH, GDI1, RFC1, CCL24, HTR2A, SLC27A3, GALNT7, ATOX1, RGL1, SLC39A7, COBL, PUM1, CREB3, PI4KB, RBP1, KLF10, SH3KBP1, COX6A2, CD52, PSMD4, LTBR,
TNFSF4, PTGFR, CSE1L, RRAS, PKP2, GAS5, OGT, PPL, H1-0, SLC5A1, HTR2C, MCM4, OPRD1, RNASET2, TSC22D2, IFNAR2, MED13L, MSH3, DLST, GIPC1, LAMB3, YWHAG, CRHR1, APOC1, CSNK1A1,
LGALS3BP, CAPG, PLK4, PODXL, NANOG, ANP32E, DAPK3, CSF2RB, ATP5F1E, ATP5F1D, TCF3, TOMM20, OXCT1, CCT6A, BAAT, RHOQ, PCOLCE, CCR3, RCAN2, WDR19, TBC1D15, NDUFB7, NAPG, PRELP, NEK1,
TEX261, CSGALNACT1, PLA2G7, SLC31A1, MGST3, ZWINT, CYP51A1, NPR3, SHCBP1, SNAP25, COQ8A, C5, MTCH2, ITGB7, CD58, NPHS2, FAM20C, DARS1, CSPG4, ATP6V0C, UQCRH, RBM5, STAU2, DNAJC9, COX7A2,
SLC35D1, LTBP2, IRF2, SMC3, SATB1, E2F8, GATA6, UBE2L6, FBXO30, ATP5PD, SET, STX3, KLF15, VAT1, IQGAP2, AOC1, SLC16A3, IER2, FOXM1, RBP4, IGFBP6, ITGA7, PLA2G6, FBP2, HSD17B11,
CAVIN3, PRF1, ATP5PO, TRAF4, CTTN, RPL31, FBLN2, CCPG1, HSDL2, NR1H4, MALT1, BCL6B, PAFAH1B3, MFN2, DLG4, MMP16, RETREG1, SUCLA2, EIF2B4, CHAT, EPHA2, CALB1, SDF2L1, WARS1, POLB,
TRAF1, CD63, PRKN, CCNF, FCGR2B, SERPINB9, EIF3A, RHOU, SLC10A2, MAP2K5, LGALS8, SFXN1, UQCRC2, GDF10, GLI1, HIVEP1, HNRNPDL, PEBP1, ERCC2, SULF2, PSMA4, DHRS4, PSRC1, NRAS, SLC6A9,
HNF1A, HTR3A, ADCY9, VAV2, EPHA4, NUP155, KIF3A, KNL1, TBK1, PCYT1A, PMS2, SMTN, KHK, COL15A1, ANKRD11, PGAM2, UQCRFS1, TENT5C, NDUFS5, CREBRF, SRPRA, ASIC1, USP7, ACTG1, SOX4,
WNT1, HLA-G, DNPEP, KLF1, ARHGAP45, LIG3, SPEG, GANAB, NT5C2, C4A, PTPRM, ELOA, LPAR1, RSAD2, ELN, CIDEA, NCAPG, ADH4, MTTP, NDC80, RPA2, FADS3, DHRS2, EPS8, LRG1,
SOX11, KDELR3, PTPRK, ITPR3, CDK2AP2, TUBA8, NPAS2, TGM1, POLR1B, LCK, TDRD7, HAS2, KCNB1, NDUFS8, FNTB, CD70, LY6D, PRKAR2B, PCSK6, GLIPR1, YWHAH, SYNE1, ACAA1, SCN5A, SLC15A1,
CCL8, ATP2B4, SLC25A5, STK39, SIPA1L1, CDYL, CD80, MANBA, ITPA, MAS1, RAB24, RPL36, RO60, AIF1L, GUK1, SLC25A12, BICD2, IL27RA, IL23A, SLC6A8, SLC19A1, PFKFB3, TACR1, PCSK7, HLA-F,
FAM117A, HBS1L, RALGPS1, CALM2, HLA-B, RGS1, BASP1, MT1H, ANK3, RPS6KA5, LASP1, LAPTM5, ACSL6, APLP2, GM2A, HAO2, NFATC4, EFHD2, RPA3, PSMA3, HLA-C, ZFAND5, NME7, DCBLD2, FUCA1,
ELF1, IFRD2, MYOG, RAB3B, NGFR, SYNCRIP, CGA, DBH, TACC3, APOA2, VIP, PTGER4, STAT5B, CAV2, SHMT2, HRK, KIF22, ATP5MC1, SLC6A20, PLCL1, RBCK1, NUP98, CHFR, NFX1, PDE8A,
POLR1H, SAMM50, DCUN1D4, ELMO1, RANBP2, GNPDA1, H1-2, RUNX1, RFC2, CTSE, EXT1, ENTPD1, PXMP2, STBD1, VEGFB, NDUFA3, FBXO9, ACOT4, NARS1, AASS, TOR3A, TFF2, CCK, IL24, COX5B,
GRB14, SLC13A3, MAP3K6, KLK1, BMPR2, DCTN6, NUP160, SLC30A9, ADCK2, ZRANB3, POLR2G, MARCO, NUCKS1, SERPINB8, NCOA7, PARD3, CTNND1, PMVK, FETUB, CAPNS1, RALGDS, CXCL16, BMI1, C1QC, PCP4L1,
SRPK2, PCBP4, OAZ2, MGAT1, ECHDC2, GOLGA2, EFNB3, TP53I3, CTNNA1, RAD23B, CHORDC1, PPM1D, PLN, GABRG2, IKBKG, RRAD, MCM10, ALDOB, TGFBI, YBX3, MYCBP2, RUNX1T1, ABHD5, ACAN, TRAF5,
CTNNAL1, PAX8, GPR137B, SMOC2, CLTB, MYOF, ISYNA1, LCP1, DIO3, SFTPC, VTN, PTN, F8, BLM, DAB2, UBD, FABP7, CENPA, SPC25, MAP1A, NACA, CHCHD3, TSR1, ABCB9, BUB3,
ADAM2, ABHD17A, HSPB9, DDX39B, PEX11B, HRG, RAMP3, MAGED1, CXCL6, SLC39A9, DNAJC1, NUAK1, PARP9, MBD4, LAP3, PHTF2, DLK2, SMPX, BET1L, SERPINB5, HOXA1, VHL, NCAPG2, BAMBI, LOXL2,
PSME1, TXNRD2, PTH, CADPS2, TDG, PDPN, HNRNPR, EDN2, CUX1, GRK3, SDHB, ATP1A3, LGALS2, S100A1, NUDT4, SRSF7, SLC12A1, GABARAPL1, SRPX, ARAF, RAB30, RAB3D, RPL10A, ITGB4, ANPEP,
TRH, IFIT3, TTK, MCM3, ACOX2, SLC25A25, UMPS, DUT, EZH2, TCOF1, PSMD13, EPRS1, PITPNA, NSFL1C, TLN1, EZH1, ARAP2, HDHD3, SAA4, SNU13, FKBP1B, SOS1, EEF1D, UBE2L3, HILPDA,
B4GALT1, F13A1, FOXP3, AGPAT3, PSEN2, ARID5B, LBH, HMGCL, MERTK, SLC41A2, PROX1, FTMT, TSG101, MCTS1, RHOT2, GPR176, FLNB, NPRL3, GPR39, NEK2, YWHAZ, H3-3B, CIDEC, GRM1, TNFAIP8,
KIF20B, IFIT2, NSDHL, ADRA2C, SSR1, GNA12, ACBD3, TIMM10B, DHRS7, SLC38A4, TYRP1, ALDH4A1, RPS10, OAF, SPC24, BCL2L13, MYADM, KLHL7, H2AZ2, SP100, UBE2K, CORO1C, TFB1M, SUV39H1, AMPH,
DEPTOR, PPM1G, SLC48A1, SEMA4D, RAD17, APH1B, CD2AP, RGS5, AK2, SLC7A2, MITF, P2RY2, MDK, ITGA5, RND3, RACGAP1, C1QBP, PLAA, APOM, MAPK12, TCN2, GGH, PFKFB4, DDT, LY86,
CD274, DTYMK, SAA2, TSPAN8, PPP2R2A, RRS1, MAP1B, PPHLN1, COPS5, VNN3P, CUEDC2, FER, NLRP12, TAF5L, AP3S1, IFNAR1, KLRK1, CPPED1, MICAL1, SART3, ZMYM2, PROS1, NRIP1, ADIPOR1, SSRP1,
ANP32B, EWSR1, RPL9, PTGES2, BLVRA, PFDN5, KCNJ4, PLEKHO1, RRAGD, BBS4, TIFA, SOCS5, KCND3, STX1A, CCKBR, GTSE1, LAMP2, NLGN1, MIR23A, SFPQ, VAV3, SIAH2, P2RX4, ADARB1, PRKD3,
DKK3, SYN1, NOG, GULP1, LAMP1, FLNC, BCR, HEPH, H4C16, SDCBP, GULOP, CACNA1A, ALS2, LMO7, UGP2, COX7C, PPP1CB, BLNK, PELI1, TRIM15, RETN, MYCN, HEXB, FBLN1, MVD,
CCR7, F5, TFF3, ANAPC1, PSMD14, HNRNPD, TRIM22, PURA, EEF1B2, SGO2, RFTN1, SGK3, CUL4A, COL4A6, ATP5MG, FNTA, ACP1, MKLN1, RPL24, TFAP4, SERPINA4, MAT2B, SETMAR, FLOT2, FNDC3A,
TCIM, CUBN, RCHY1, SMARCAL1, SUMO2, UBXN1, KCNT1, PCMTD2, PHF19, XRCC6, USP14, MAPK6, CREG1, ADAM9, SLC13A2, NNMT, NABP1, TRPV6, PSMC1, IMPDH2, IL17RB, RPN2, PBK, F10, MSR1,
TBXA2R, SNAI2, SRSF1, TNFRSF19, ANLN, ADORA2B, OPRK1, OPRM1, CAMKK2, CDC34, LRP8, ATAD2, FZD1, PAPPA, APOA5, COTL1, KCNE1, RPL27A, CBLB, ABCC9, CYP21A2, MYO5A, ALPP, SLC17A1, TIAL1,
THNSL2, H4C8, RPIA, ABHD1, TYK2, FGF13, SDHD, WNT5B, GABPA, CNN2, RPLP1, DEGS1, CD200, PEMT, ADAMTS4, GJA5, RPS16, MOCOS, PAM, CYP27B1, RPS6KA3, HHEX, MTR, GAST, POLM,
TM4SF5, C21orf91, FOXF1, IGSF10, IGSF8, SNAPC1, SYNM, TRIP6, HOXB9, MICB, MICA, MRPL20, U2AF1, ARF5, NUBPL, MRPL33, METTL3, LDB2, GSDME, RASA1, FGB, CYP26B1, ALDH3B1, HNRNPU, PCTP,
PMEPA1, ENG, OSMR, COL7A1, ATP2B2, UGT1A10, GABRB2, RAPGEF2, NUP210, PCP4, STK38, TACC2, EML2, DUSP16, EHBP1, NTHL1, AHSA1, SRPRB, SLC7A1, ACADVL, TMSB10, BACE1, ALOX15, GNAI1, TUBB2A,
DIO1, PLD2, TGFB1I1, DSP, NLRP3, SPRR1A, SULT1A3, HBA1, ARPC1B, CYP2F1, PTH1R, AKR1B10, MAP3K20, CCDC6, ZFX, MLF2, DNAJA3, OTULINL, SUZ12, ARHGEF1, NDUFA10, ECI2, MIA, MLX, FGFR4
